Organism: Xenopus tropicalis
Source: Gene Ontology annotations
Aspect: biological process
Evidence codes: IBA biological aspect of ancestor; ISS sequence or structural similarity

Genes annotated directly (1):
- shfl (shiftless antiviral inhibitor of ribosomal frameshifting): acts upstream of or within, ISS | involved in, IBA

GO term: viral translational frameshifting
A process which occurs during viral translation, which involves a translational recoding mechanism called programmed ribosomal frameshifting. This causes the ribosome to alter its reading of the mRNA to an a different open reading frame to produce alternate viral proteins.
Identifier: GO:0075523
Synonyms: ribosomal frameshifting involved in viral translation
Parent terms: is a viral process; part of viral translation
